Gene set: ccdc8
Species: Homo sapiens
Database: Harmonizome dataset GeneRIF Biological Term Annotations
Description: coiled-coil domain containing 8. This gene encodes a coiled-coil domain-containing protein. The encoded protein functions as a cofactor required for p53-mediated apoptosis following DNA damage, and may also play a role in growth through interactions with the cytoskeletal adaptor protein obscurin-like 1. Mutations in this gene are a cause of 3M syndrome-3 (3M3). [provided by RefSeq, Dec 2011] (NCBI Entrez Gene Database, 83987)
Set type: biological term
Association: gene-biological term associations from literature-supported statements describing functions of genes
Measurement: association by literature curation

Genes (4):
- CCDC8 (coiled-coil domain containing 8 subunit of 3M complex)
- CUL7 (cullin 7)
- INSR (insulin receptor)
- OBSL1 (obscurin like cytoskeletal adaptor 1)
